microRNA set: slit diaphragm (GO:0036057)
Species: Rattus norvegicus
Database: miEAA, GO Annotations indirect mature

microRNAs (1):
rno-miR-499-5p
